Transcription factor: RELA (RELA proto-oncogene, NF-kB subunit)
Species: Homo sapiens
Database: ChEA3 tissue library, pancreas
Content: genes co-expressed with the factor in samples of this tissue

Co-expressed genes (300):
SCYL1, GPR137, AP5B1, SF3B4, RAB1B, EHD1, MAP3K14, C11orf68, GRINA, BCL9L, RAVER1, RBM42, SART1, E2F4, DDX54, CHMP1A, ADRM1, SLC25A22, MEN1, DHX37, FPGS, TFE3, TSPAN4, ORAI1, PTBP1,
GMEB2, PEX10, NLRX1, NELFB, RIPOR1, HGH1, ARHGDIA, TRAF7, PTPN23, CORO1B, ZNF282, MLST8, KLF16, PUF60, ZNF408, RBM14, SHB, IFRD2, VAC14, SARS2, SH3GL1, CAPNS1, SNX8, RHOG, CDC42EP2,
PPRC1, RNH1, C19orf47, ZNF777, TRMT61A, FAM53A, FOSL1, PTDSS2, SYDE1, SLC25A10, RPS6KA4, PCIF1, AC112497.1, PACS1, BOP1, PEX14, CTU2, CHST14, BAG6, SGTA, CHERP, HSF1, PXN, PRPF6, TRAF2,
DAGLB, SF1, NFRKB, NOC4L, SMPD4, CIZ1, PELP1, TSPAN17, PYCR3, RRP9, SRM, BAP1, RIC8A, TBL3, ZNF574, MAP3K11, MYO1C, MAF1, TWF2, EEFSEC, U2AF2, RNF26, POLA2, ADISSP, ZNF598,
KLC2, FLOT2, TUBB4B, IPO4, RAB35, ZBTB45, ELL, MEPCE, SPINDOC, CNPPD1, ARMC6, ARAF, SHC1, CCDC86, ATAD3A, VARS1, SLC10A3, BOK, SETD1A, TBC1D25, H2AX, TAB1, NSUN5, AKT1S1, PAK4,
RRP12, ZNF628, RANGAP1, MAP2K3, MYBBP1A, CPTP, NCLN, GALNS, KCTD17, SUV39H1, HPS6, SP2, PYCR1, ZFPL1, MAPK7, DPP3, INTS15, ENTREP3, FBRS, PPP6R1, MED16, PCNX3, MCM5, NPRL3, RUSC2,
BORCS8-MEF2B, CLN6, NECAB3, TNIP2, ELK1, DPF2, TUT1, NFKBIE, TPRA1, NOL6, SLC4A2, RPUSD1, TAF6L, CPNE1, DDX41, MCRS1, PXDC1, MTG2, SCAMP4, TPD52L2, XAB2, VPS37B, MUS81, MAP1S, IRAK1,
ZNF341, TXNRD2, OTUB1, SF3A2, GPS1, RAD23A, DYNC2I2, PDK2, MGAT4B, FANCG, ATG2A, POLRMTP1, FLII, SMYD5, TSSK6, CNOT3, CFL1, RCE1, KCNS1, WIZ, PKN3, PLK1, RIN1, SAMD1, GTF3C5,
CTC-360G5.8, RALY, TBC1D10B, THAP4, GRWD1, MAEA, RPL12P14, TMEM201, TIGD5, DVL2, CAD, PA2G4, BYSL, THOP1, OSR2, CRTC2, SETD1B, NDUFV1, NELFA, DPP9, IQSEC2, ZIC2, NAA80, TPRN, SDHA,
ZNF213, RELB, SEPTIN9, GGN, MARVELD1, TRIM28, ALDOA, ZNF787, AXIN1, RASSF1, IFITM9P, ZMYND19, MON1A, RELT, NR1H2, ATG9A, ST6GALNAC4, CEP72, LMNA, PRCC, FJX1, ITGA3, SH3BP5L, ABCD1, TKFC,
DUS3L, ESPL1, PPP1CA, MRPL38, ABHD17AP1, PKN1, VPS51, HS1BP3, WDR24, FOXRED1, CCDC102A, WBP2, RPTOR, HCFC1, NDOR1, SKI, LEMD2, DVL1, TAF6, VSTM1, SDHAP3, VEGFB, HNRNPL, CLUH, B4GALT2,
SRRT, ITGB5, LRRC20, BAK1, DEAF1, C19orf33, ALOXE3, USP21, CDK2AP2, PROSER2, MCM2, ACD, BCAR1, NFKBIB, RFX1, PPAN, IGHMBP2, KCNJ5-AS1, NCDN, ZYX, MGAT1, SLC35E4, CDAN1, MED26, SHISA5
